Disease: Abnormal sex determination
Species: Homo sapiens
Database: DisGeNET, all sources
UMLS: C4022996
Class: Anatomical Abnormality

Score 0.1 to 0.3 (15):
NR0B1, CYB5A, CYP17A1, NR5A1, GATA4, HSD3B2, MAP3K1, POR, SOX9, SRY, VAMP7, WT1, ZFPM2, WWOX, DMRT3
